Organism: Homo sapiens
Source: miEAA, miRWalk GO mature

microRNAs (13):
hsa-miR-149-5p hsa-miR-21-5p hsa-miR-133a-3p hsa-miR-615-3p hsa-miR-92a-3p hsa-miR-513a-3p hsa-miR-24-3p hsa-miR-125a-5p hsa-miR-330-5p hsa-miR-26b-5p hsa-miR-125b-5p hsa-miR-29a-3p hsa-miR-320a-3p

microRNA set: GO0032691 negative regulation of interleukin 1 beta production
